Organism: Homo sapiens
Source: Enrichr library Cancer Cell Line Encyclopedia
Set type: genes highly expressed in a cancer cell line relative to other lines
Resource: https://portals.broadinstitute.org/ccle/home

Genes (90):
- MARCHF3
- ADA2 (adenosine deaminase 2)
- ADAM12 (ADAM metallopeptidase domain 12)
- ADAMTSL1 (ADAMTS like 1)
- ADGRE1 (adhesion G protein-coupled receptor E1)
- ADGRF5 (adhesion G protein-coupled receptor F5)
- ANO3 (anoctamin 3)
- ARL15 (ARF like GTPase 15)
- ARMH4 (armadillo like helical domain containing 4)
- ATP13A2 (ATPase cation transporting 13A2)
- CA9 (carbonic anhydrase 9)
- CCDC89 (coiled-coil domain containing 89)
- CCL7 (C-C motif chemokine ligand 7)
- CCNYL2 (cyclin Y like 2 (pseudogene))
- CFAP58 (cilia and flagella associated protein 58)
- CLEC3B (C-type lectin domain family 3 member B)
- CNN1 (calponin 1)
- CYTL1 (cytokine like 1)
- DNAH11 (dynein axonemal heavy chain 11)
- DPPA4 (developmental pluripotency associated 4)
- DPT (dermatopontin)
- EZHIP (EZH inhibitory protein)
- FAM9B (family with sequence similarity 9 member B)
- FHAD1 (forkhead associated phosphopeptide binding domain 1)
- FILIP1L (filamin A interacting protein 1 like)
- FMR1NB (FMR1 neighbor)
- GALNT16 (polypeptide N-acetylgalactosaminyltransferase 16)
- GDF5 (growth differentiation factor 5)
- GLB1L3 (galactosidase beta 1 like 3)
- HAO1 (hydroxyacid oxidase 1)
- HSPB3 (heat shock protein family B (small) member 3)
- ILDR2 (immunoglobulin like domain containing receptor 2)
- LDHC (lactate dehydrogenase C)
- LINC00312 (long independently transcribed non-coding RNA 312)
- LINC00619 (long independently transcribed non-coding RNA 619)
- LINC01561 (long independently transcribed non-coding RNA 1561)
- LINC01711 (long independently transcribed non-coding RNA 1711)
- LOC100131138
- LOC100289361
- LOC100506258
- LOC100506371
- LOC100506421
- LOC100506480
- LOC100652856
- LOC100652951
- LOC283867
- LOC729970
- LOC90499
- LRRN4CL (LRRN4 C-terminal like)
- MAGEA11 (MAGE family member A11)
- MAGEA8 (MAGE family member A8)
- MAGEC2 (MAGE family member C2)
- MAP3K7CL (MAP3K7 C-terminal like)
- MEGF10 (multiple EGF like domains 10)
- MMP19 (matrix metallopeptidase 19)
- MPP4 (MAGUK p55 scaffold protein 4)
- MUC15 (mucin 15, cell surface associated)
- NKX2-3 (NK2 homeobox 3)
- NME8 (NME/NM23 family member 8)
- NOG (noggin)
- OLFML2B (olfactomedin like 2B)
- PAGE4 (PAGE family member 4)
- PASD1 (PAS domain containing repressor 1)
- PCDHB8 (protocadherin beta 8)
- PDPN (podoplanin)
- PKD1L1-AS1 (PKD1L1 antisense RNA 1)
- PPP4R3C (protein phosphatase 4 regulatory subunit 3C)
- PRKN (parkin RBR E3 ubiquitin protein ligase)
- RARRES2 (retinoic acid receptor responder 2)
- RNF17 (ring finger protein 17)
- SGCA (sarcoglycan alpha)
- SIGLECL1 (SIGLEC family like 1)
- SLC13A5 (solute carrier family 13 member 5)
- SLC6A1 (solute carrier family 6 member 1)
- SSC4D (scavenger receptor cysteine rich family member with 4 domains)
- SSX1 (SSX family member 1)
- SSX5 (SSX family member 5)
- SYCE1L (synaptonemal complex central element protein 1 like)
- SYNDIG1 (synapse differentiation inducing 1)
- TCEAL2 (transcription elongation factor A like 2)
- TDRG1 (testis development regulator, piRNA precursor)
- TENM1 (teneurin transmembrane protein 1)
- TEX11 (testis expressed 11)
- TEX29 (testis expressed 29)
- TFDP3 (transcription factor Dp family member 3)
- TRIM36 (tripartite motif containing 36)
- TTBK2 (tau tubulin kinase 2)
- TUBA3C (tubulin alpha 3c)
- WDR70 (WD repeat domain 70)
- XIRP1 (xin actin binding repeat containing 1)

Set: KNS60 CENTRAL NERVOUS SYSTEM
